PFOCR Pathway Figure Associations 2024
Organism: Homo sapiens
Source: Harmonizome
Sets of genes/proteins extracted from pathway figures in research publications using optical character recognition, updated for 2024

## PMC11011352__F1
Regulating Protein–RNA Interactions: Advances in Targeting the LIN28/Let-7 Pathway (Pathway Figure Optical Character Recognition, )
Genes: DGCR8, DROSHA, LIN28A, LIN28B, TUT4

## PMC10312032__F2
Research progress on the kynurenine pathway in the prevention and treatment of Parkinson’s disease (Pathway Figure Optical Character Recognition, )
Genes: ACMSD, KMO, QPRT

## PMC11206024__F3
TLR4 signaling pathway (Pathway Figure Optical Character Recognition, )
Genes: IRF3, MYD88, TBK1, TIRAP, TRAF3, TRAF6

## PMC10957538__F1
Impact of particulate air pollution on airway injury and epithelial plasticity; underlying mechanisms (Pathway Figure Optical Character Recognition, )
Genes: CDH1, IL1B, IL6, MUC5B, NLRP3

## PMC10780299__F4
Activation of the NFKB/MAPK signaling pathway by saponins regulates the expression of a series of immune-related cytokines, NO, surface-stimulating factors, and mRNAs and/or proteins of the cell cycle (Pathway Figure Optical Character Recognition, )
Genes: ATF2, IK, IL2, MYD88, SRF

## PMC10758544__F9
Byakangelicol suppresses TiPs-stimulated osteoclastogenesis and bone destruction via COX-2/NFKB signaling pathway (Pathway Figure Optical Character Recognition, )
Genes: CTSK, MMP9, NFATC1

## PMC2684977__F2
Biologic actions of isoprenoids (Pathway Figure Optical Character Recognition, )
Genes: BMP2, RAC1, RHOA

## PMC2211634__F3
Models for the dual roles of KLF4 and KLF5 in tumor suppression and oncogenesis (Pathway Figure Optical Character Recognition, )
Genes: BAX, KLF4, KLF5

## PMC10525672__F3
Stress Urinary Incontinence: An Unsolved Clinical Challenge (Pathway Figure Optical Character Recognition, )
Genes: SMAD2, SMAD4, TGFBR1

## PMC10636769__F2
IORT regulates the proliferation of microRNA-223, thereby reducing EGF levels and ultimately attenuating the EGFR signaling pathway (Pathway Figure Optical Character Recognition, )
Genes: EGF, EGFR, MTOR

## PMC2810084__F7
TLR4 signaling in effector CD4+ T cells regulates TCR activation and experimental colitis in mice (Pathway Figure Optical Character Recognition, )
Genes: APC, MYD88, TLR4

## PMC10933033__F3
Pro-inflammatory cytokine expression by interleukin receptors via STAT and IRF transcription factors (Pathway Figure Optical Character Recognition, )
Genes: CD40, IRF3, IRF4, IRF5, STAT1, STAT6

## PMC10834963__F8
Proposed signaling mechanism for the effects of amlexanox on LPS-induced neuroinflammation in BV2 microglial cells (Pathway Figure Optical Character Recognition, )
Genes: CCL2, CXCL10, STAT3

## PMC1435694__F1
Chemistry of the retinoid cycle reactions in the vertebrate retina (Pathway Figure Optical Character Recognition, )
Genes: RGR, RPE, RPE65

## PMC2898451__F8
Schematic illustration of signaling pathways involved in PDGF-mediated induction of Arc expression (Pathway Figure Optical Character Recognition, )
Genes: ARC, EGR1, PDGFRB

## PMC11098157__F1
Metabolic pathway for S‐warfarin (Pathway Figure Optical Character Recognition, )
Genes: CBR1, CYP2C9, CYP3A4, UGT1A1

## PMC2254485__F5
Tumour growth and metastasis: Role of NPP2-catalyzed reactions (Pathway Figure Optical Character Recognition, )
Genes: ADO, CTNNB1, LPA, WNT1

## PMC11177111__F0
miR-1202 regulates BPH-1 cell proliferation, apoptosis, and epithelial-to-mesenchymal transition through targeting HMGCL (Pathway Figure Optical Character Recognition, )
Genes: CCND1, CTNNB1, HMGCL

## PMC10151830__F7
Zika virus-induces metabolic alterations in fetal neuronal progenitors that could influence in neurodevelopment during early pregnancy (Pathway Figure Optical Character Recognition, )
Genes: ACACA, ACADM, DES, FASN, GAPDH, HADHA

## PMC11174581__F1
Promotion mechanisms of microecologics on sports performance (Pathway Figure Optical Character Recognition, )
Genes: CORT, SIRT1, TGFA, UCP1, WNT10B

## PMC10672974__F13
Recent Advances in Drug Discovery for Triple-Negative Breast Cancer Treatment (Pathway Figure Optical Character Recognition, )
Genes: IRS1, MTOR, PDK1, PTEN

## PMC10136628__F1
Metabolic pathway of tetrahydrobiopterin (BH4) (Pathway Figure Optical Character Recognition, )
Genes: DHFR, PAH, TH

## PMC10759737__F6
RPTOR blockade suppresses brain metastases of NSCLC by interfering the ceramide metabolism via hijacking YY1 binding (Pathway Figure Optical Character Recognition, )
Genes: MTOR, RPTOR, SPHK2, STAT3, YY1

## PMC2195911__F10
A molecular mechanism whereby cAMP inhibits T cell function (Pathway Figure Optical Character Recognition, )
Genes: CD4, CSK, LCK

## PMC10452836__F7
Reconstructed network using StringDB of the dynamic interactome of KRASG12C (grey halo) in HEK293 cells identified in the AP-MS screen (Pathway Figure Optical Character Recognition, )
Genes: JUP, KRAS, RADIL, WTIP

## PMC1180390__F5
Signaling pathways implicating p120-RasGAP (Pathway Figure Optical Character Recognition, )
Genes: GRB2, KRIT1, RAP1A, SHE, SOS1

## PMC11012292__F1
Epigenetics, Nutrition, and the Brain: Improving Mental Health through Diet (Pathway Figure Optical Character Recognition, )
Genes: ACHE, BHMT, CHAT, MTHFR, PEMT

## PMC2000831__F3
Proliferation induced by androgen independent pathways (Pathway Figure Optical Character Recognition, )
Genes: AR, EGF, TGFA

## PMC10535870__F9
Targeting Autophagy, Apoptosis, and SIRT1/Nrf2 Axis with Topiramate Underlies Its Neuroprotective Effect against Cadmium-Evoked Cognitive Deficits in Rats (Pathway Figure Optical Character Recognition, )
Genes: BAX, BCL2, MTOR

## PMC10526805__F3
Phosphoinositide Signaling by Scaffolds at Cytoplasmic Membranes (Pathway Figure Optical Character Recognition, )
Genes: IQGAP1, PDK1, PI4KA

